PVWR
Caenorhabditis elegans, WormBase anatomy annotations

Interneuron, posterior ventral cord, few synapses.

Identifier: WBbt:0004064
Synonyms: TR.ppa
Parent terms: is a lumbar right ganglion neuron; is a post-embryonic cell; is a PVW

Genes expressed here (18):
- ntr-2 (Nematocin receptor 2): WBPaper00041684
- kal-1 (WAP-type 'four-disulfide core): WBPaper00005138
- tor-2 (Torsin): WBPaper00025083
- pdfr-1 (Calcitonin receptor-like protein 1): uncertain, WBPaper00041718
- dkf-2 (Serine/threonine-protein kinase dkf-2): WBPaper00035080
- ahr-1 (Aryl hydrocarbon receptor protein 1): WBPaper00013450
- ceh-14 (LIM/homeobox protein ceh-14): WBPaper00003981; WBPaper00042307; WBPaper00060123; 1 more
- inx-7 (Innexin;Innexin-7): WBPaper00034741
- exc-7 (RRM domain-containing protein): WBPaper00058767
- flp-2 (SPREPIRF-amide): WBPaper00024197
- gab-1 (Gamma-aminobutyric acid receptor subunit beta): WBPaper00050266
- flp-22 (SPSAKWMRF-amide 3): WBPaper00024197
- flp-7 (TPMQRSSMVRF-amide 2): WBPaper00024197 | uncertain, WBPaper00060815
- dhc-3 (Dynein Heavy Chain): WBPaper00039784
- unc-9 (Innexin;Innexin unc-9): WBPaper00034741
- ntr-1 (G-protein coupled receptors family 1 profile domain-containing protein;Nematocin receptor 1): WBPaper00041684
- lin-41 (Protein lin-41): WBPaper00061922
- lgc-37 (Ligand-Gated ion Channel): WBPaper00050266

Genes expressed here: WBPaper00060123 (19):
- ceh-100 (Homeobox domain-containing protein)
- ceh-21 (Homeobox protein ceh-21)
- ceh-30 (Homeobox protein ceh-30)
- ceh-38 (Homeobox protein ceh-38;One cut domain family member)
- ceh-39 (Homeobox protein ceh-39)
- ceh-41 (Homeobox domain-containing protein)
- ceh-44 (Homeobox protein cut-like ceh-44)
- ceh-48 (One cut domain family member)
- ceh-58 (Homeobox domain-containing protein)
- ceh-63 (Homeobox protein ceh-63)
- ceh-74 (Homeobox domain-containing protein)
- ceh-82 (Homeobox domain-containing protein)
- ceh-88 (Homeobox domain-containing protein)
- ceh-89 (Homeodomain-only protein)
- nob-1 (Homeobox protein nob-1)
- php-3 (Homeobox protein php-3)
- unc-86 (Transcription factor unc-86)
- vab-7 (Homeobox protein vab-7)
- zag-1 (Zinc finger E-box-binding homeobox protein zag-1)

Genes expressed here: WBPaper00060815 (4):
oig-1, acr-5, dop-2, flp-12
